pericardial effusion
Xenopus tropicalis, Alliance of Genome Resources disease annotations

A pericardium disease that is characterized by an abnormal accumulation of fluid in the pericardial cavity.

Identifier: DOID:118
Synonyms: chylopericardium; chylopericardiums; pericardial effusions
Parent terms: is a pericardium disease
Evidence codes: IEA electronic annotation

Associated genes (1):
- il10 (interleukin 10): marker via orthology, IEA based on IL10 (Hsa)
